BMPR1A
Homo sapiens, Harmonizome dataset Kinase Library Serine Threonine Kinome Atlas

bone morphogenetic protein receptor, type IA. The bone morphogenetic protein (BMP) receptors are a family of transmembrane serine/threonine kinases that include the type I receptors BMPR1A and BMPR1B and the type II receptor BMPR2. These receptors are also closely related to the activin receptors, ACVR1 and ACVR2. The ligands of these receptors are members of the TGF-beta superfamily. TGF-betas and activins transduce their signals through the formation of heteromeric complexes with 2 different types of serine (threonine) kinase receptors: type I receptors of about 50-55 kD and type II receptors of about 70-80 kD. Type II receptors bind ligands in the absence of type I receptors, but they require their respective type I receptors for signaling, whereas type I receptors require their respective type II receptors for ligand binding. [provided by RefSeq, Jul 2008] (NCBI Entrez Gene Database, 657)

Set type: kinase
Association: substrate-kinase associations from high-thorughput phosphoproteomics data
Measurement: protein phosphorylation by PSPA

Genes (100):
- SENP6 (SUMO specific peptidase 6)
- NPM3 (nucleophosmin/nucleoplasmin 3)
- NEK1 (NIMA related kinase 1)
- SUPT6H (SPT6 homolog, histone chaperone and transcription elongation factor)
- BAZ1B (bromodomain adjacent to zinc finger domain 1B)
- EIF2B5 (eukaryotic translation initiation factor 2B subunit epsilon)
- MYBL2 (MYB proto-oncogene like 2)
- CLNS1A (chloride nucleotide-sensitive channel 1A)
- NUCLEOLIN (nucleolin multifunctional protein)
- MIER1 (MIER1 transcriptional regulator)
- MLPH (melanophilin)
- TRIM33 (tripartite motif containing 33)
- RBPJ (recombination signal binding protein for immunoglobulin kappa J region)
- ZEB2 (zinc finger E-box binding homeobox 2)
- EIF5B (eukaryotic translation initiation factor 5B)
- TUBB3 (tubulin beta 3 class III)
- TUBB1 (tubulin beta 1 class VI)
- HP1BP3 (heterochromatin protein 1 binding protein 3)
- AQR (aquarius intron-binding spliceosomal factor)
- YLPM1 (YLP motif containing 1)
- TAOK3 (TAO kinase 3)
- TTN (titin)
- G3BP2 (G3BP stress granule assembly factor 2)
- FTO (FTO alpha-ketoglutarate dependent dioxygenase)
- DIS3L2 (DIS3 like 3'-5' exoribonuclease 2)
- NPHP1 (nephrocystin 1)
- BRMS1 (BRMS1 transcriptional repressor and anoikis regulator)
- STRN4 (striatin 4)
- PRPF38A (pre-mRNA processing factor 38A)
- KDM4C (lysine demethylase 4C)
- PAPOLA (poly(A) polymerase alpha)
- BZW1 (basic leucine zipper and W2 domains 1)
- BZW2 (basic leucine zipper and W2 domains 2)
- ZCRB1 (zinc finger CCHC-type and RNA binding motif containing 1)
- SUDS3 (SIN3A corepressor complex component SDS3)
- FAM13A (family with sequence similarity 13 member A)
- WBP11 (WW domain binding protein 11)
- TRIP12 (thyroid hormone receptor interactor 12)
- IRAG1 (inositol 1,4,5-triphosphate receptor associated 1)
- WASHC2C (WASH complex subunit 2C)
- WASHC2A (WASH complex subunit 2A)
- CLGN (calmegin)
- SMARCA2 (SWI/SNF related BAF chromatin remodeling complex subunit ATPase 2)
- SMARCA4 (SWI/SNF related BAF chromatin remodeling complex subunit ATPase 4)
- ARHGAP9 (Rho GTPase activating protein 9)
- POLR2M (RNA polymerase II subunit M)
- ANKHD1 (ankyrin repeat and KH domain containing 1)
- CCDC97 (coiled-coil domain containing 97)
- ARID4A (AT-rich interaction domain 4A)
- NOM1 (nucleolar protein with MIF4G domain 1)
- TCOF1 (treacle ribosome biogenesis factor 1)
- HDAC6 (histone deacetylase 6)
- SRCAP (Snf2 related CREBBP activator protein)
- CERS2 (ceramide synthase 2)
- PRDM4 (PR/SET domain 4)
- XPC (XPC complex subunit, DNA damage recognition and repair factor)
- NOP2 (NOP2 nucleolar protein)
- COIL (coilin)
- PRPF3 (pre-mRNA processing factor 3)
- NAP1L1 (nucleosome assembly protein 1 like 1)
- USP39 (ubiquitin specific peptidase 39)
- MYBBP1A (MYB binding protein 1a)
- ABT1 (activator of basal transcription 1)
- GCOM1 (GCOM1, MYZAP-POLR2M combined locus)
- BCLAF1 (BCL2 associated transcription factor 1)
- PCNP (PEST proteolytic signal containing nuclear protein)
- G3BP1 (G3BP stress granule assembly factor 1)
- SLC4A2 (solute carrier family 4 member 2)
- ZEB1 (zinc finger E-box binding homeobox 1)
- PCM1 (pericentriolar material 1)
- TYSND1 (trypsin like peroxisomal matrix peptidase 1)
- NASP (nuclear autoantigenic sperm protein)
- RPS6KB2 (ribosomal protein S6 kinase B2)
- DHX16 (DEAH-box helicase 16)
- QSER1 (glutamine and serine rich 1)
- PURB (purine rich element binding protein B)
- EIF1AD (eukaryotic translation initiation factor 1A domain containing)
- BRF1 (BRF1 general transcription factor IIIB subunit)
- U2SURP (U2 snRNP associated SURP domain containing)
- NES (nestin)
- CPSF3 (cleavage and polyadenylation specific factor 3)
- MTRES1 (mitochondrial transcription rescue factor 1)
- CTDP1 (CTD phosphatase 1)
- EIF4G3 (eukaryotic translation initiation factor 4 gamma 3)
- EIF4G2 (eukaryotic translation initiation factor 4 gamma 2)
- STK3 (serine/threonine kinase 3)
- CREB1 (cAMP responsive element binding protein 1)
- CBL (Cbl proto-oncogene)
- HIRIP3 (HIRA interacting protein 3)
- TMX1 (thioredoxin related transmembrane protein 1)
- EIF3C (eukaryotic translation initiation factor 3 subunit C)
- LAT2 (linker for activation of T cells family member 2)
- MSL3 (MSL complex subunit 3)
- GPATCH11 (G-patch domain containing 11)
- EIF3CL (eukaryotic translation initiation factor 3 subunit C like)
- UBR5 (ubiquitin protein ligase E3 component n-recognin 5)
- SETD1B (SET domain containing 1B, histone lysine methyltransferase)
- EEF1B2 (eukaryotic translation elongation factor 1 beta 2)
- FAM161A (FAM161 centrosomal protein A)
- STK4 (serine/threonine kinase 4)
